positive regulation of integrin activation
Canis lupus familiaris, Gene Ontology annotations

Any process that activates or increases the frequency, rate, or extent of integrin activation.

Identifier: GO:0033625
Synonyms: positive regulation of integrin complex activation
Parent terms: is a positive regulation of protein-containing complex assembly; is a regulation of integrin activation
Regulates: positively regulates integrin activation
Aspect: biological process
Evidence codes: IEA electronic annotation

Genes annotated directly: involved in, IEA (5):
- SKAP1 (src kinase associated phosphoprotein 1)
- RASIP1 (Ras interacting protein 1)
- FERMT2 (FERM domain containing kindlin 2)
- FERMT1 (FERM domain containing kindlin 1)
- PIEZO1 (piezo type mechanosensitive ion channel component 1)
